separation anxiety disorder
Homo sapiens, Rat Genome Database disease ontology annotations

An anxiety disorder that involves the feeling of excessive and inappropriate levels of anxiety over being separated from a person to whom the individual has a strong emotional attachment or place.

Identifier: DOID:10685
Synonyms: separation anxiety
Parent terms: is a anxiety disorder; is a Neurodevelopmental Disorders
Evidence codes: EXP inferred from experiment; ISO sequence orthology

Genes annotated directly (2):
- DRD4 (dopamine receptor D4): EXP from CTD PMID:20731709
- NGF (nerve growth factor): ISO PMID:24407463
